# GOBP_BIOLOGICAL_PROCESS_INVOLVED_IN_INTERSPECIES_INTERACTION_BETWEEN_ORGANISMS

Organism: Homo sapiens
Source: MSigDB 2026.2.Hs, GO biological process

biological process involved in interspecies interaction between organisms

Members (1614):
A2M AARS2 ABCA1 ABCC8 ABCC9 ABHD17A ABHD8 ACE2 ACOD1 ACP2 ACTA2 ADAM15 ADAM17 ADAM8 ADAM9 ADAMTS13 ADAR ADCY7 ADGRB1 ADH7 ADM ADRM1 AGBL4 AGBL5 AGTR1
AHR AICDA AIF1 AIM2 AIMP1 AKAP1 AKAP12 AKAP8 AKIRIN2 AKT1 ALAD ALPK1 ALPL ANG ANKHD1 ANKRD1 ANKRD17 ANXA3 AP1G1 AP1S1 AP3B1 APCS APOA4 APOB APOBEC3A
APOBEC3B APOBEC3C APOBEC3D APOBEC3F APOBEC3G APOBEC3H APOE APOL1 APP APPL1 APPL2 AQP1 AQP4 ARF1 ARG1 ARG2 ARID5A ARL8B ARRB2 ASS1 ATAD3A ATF2 ATG12 ATG16L1 ATG5
ATG7 ATP4B AUP1 AURKB AVP AVPR1B AXL AZI2 AZU1 B2M BANF1 BATF BATF2 BATF3 BAX BCL10 BCL2 BCL2L1 BCL3 BDKRB1 BECN1 BIRC2 BIRC3 BMP6 BNIP3
BNIP3L BPI BPIFA1 BPIFB1 BPIFB3 BRCC3 BRD4 BSG BSPRY BST2 BTBD17 BTK C1QBP C2 C3 C4A C4B C4BPA C4BPB C5 C6 C7 C8A C8B C8G
C9 CACTIN CADM1 CALCA CALCOCO2 CALHM6 CALM1 CALR CAMK2A CAMP CAPN2 CARD16 CARD17P CARD8 CARD9 CASP1 CASP3 CASP4 CASP6 CASP7 CASP8 CASP9 CASR CAV1 CAV2
CBL CCDC134 CCDC88B CCDC92 CCL1 CCL11 CCL13 CCL14 CCL15 CCL16 CCL17 CCL18 CCL19 CCL2 CCL20 CCL21 CCL22 CCL23 CCL24 CCL25 CCL26 CCL27 CCL28 CCL3 CCL3L3
CCL4 CCL4L2 CCL5 CCL7 CCL8 CCNK CCNT1 CCR5 CCR7 CCT5 CD14 CD160 CD180 CD1D CD2 CD200 CD207 CD209 CD226 CD24 CD244 CD274 CD300A CD300C CD300E
CD300H CD300LF CD36 CD4 CD47 CD55 CD58 CD6 CD68 CD74 CD81 CDC37 CDC42 CDC73 CDH1 CDK19 CDK6 CDK9 CEACAM1 CEACAM20 CEBPB CEBPE CEBPG CEP63 CFB
CFD CFH CFHR5 CFI CFL1 CFP CGAS CH25H CHD1 CHGA CHIT1 CHMP1A CHMP1B CHMP2A CHMP2B CHMP3 CHMP4A CHMP4B CHMP4BP1 CHMP4C CHMP5 CHMP6 CHMP7 CHRM2 CHUK
CIITA CITED1 CLDN1 CLDN2 CLDN3 CLDN6 CLDN9 CLEC12B CLEC2A CLEC4A CLEC4C CLEC4D CLEC4E CLEC4G CLEC4M CLEC5A CLEC6A CLEC7A CLNK CLPB CLU CNOT7 CNR2 COLEC10 COLEC11
COLEC12 CORO1A CPS1 CPT1A CPTP CR1 CR2 CREBBP CREBZF CRIPTO CRISP3 CRK CRP CRTAM CSF1 CSF1R CSF2 CSF2RB CSF3 CSNK1A1 CSNK2A1 CSNK2B CST11 CST9 CST9L
CST9LP1 CTDP1 CTR9 CTSB CTSG CTSL CTSS CUL1 CX3CL1 CX3CR1 CXADR CXCL1 CXCL10 CXCL11 CXCL12 CXCL13 CXCL14 CXCL16 CXCL2 CXCL3 CXCL5 CXCL6 CXCL8 CXCL9 CXCR4
CYBA CYBB CYBC1 CYLD CYP1A1 CYP27B1 CYRIB CYSRT1 DAB2IP DAG1 DAO DAPK1 DAPK3 DCD DCLK1 DCST1 DDB1 DDIT4 DDX39A DDX3X DDX41 DDX56 DDX60 DDX60L DEFA1
DEFA1B DEFA3 DEFA4 DEFA5 DEFA6 DEFB1 DEFB103A DEFB103B DEFB104A DEFB104B DEFB105A DEFB105B DEFB106A DEFB106B DEFB107A DEFB107B DEFB108A DEFB109B DEFB110 DEFB112 DEFB113 DEFB114 DEFB115 DEFB116 DEFB118
DEFB119 DEFB121 DEFB123 DEFB124 DEFB125 DEFB126 DEFB127 DEFB128 DEFB129 DEFB130A DEFB130B DEFB131A DEFB131B DEFB132 DEFB133 DEFB134 DEFB135 DEFB136 DEFB4A DHX15 DHX16 DHX33 DHX35 DHX58 DHX9
DIO2 DMBT1 DNAJA3 DPP4 DRD2 DROSHA DTX3L DTX4 DUOX1 DUOX2 DUS2 DYNLT1 E2F1 ECSIT EDN1 EDNRB EEA1 EEF1A1 EEF1G EFNB2 EGFR EIF2AK2 EIF2AK4 EIF4E2 EIF5A
ELANE ELMOD2 EMILIN1 EMILIN2 ENO1 ENPP3 EP300 EPG5 EPHB2 EPO EPPIN EPRS1 EPS15 EPX ERAP1 ERBIN ERCC6 EREG EXOC2 EXOC7 EXOSC4 EXOSC5 F12 F2 F2R
F2RL1 FADD FAM120A FAM3A FASLG FASN FAU FBLN1 FBXL2 FBXO2 FBXO3 FCAR FCER1G FCER2 FCGR2B FCGR3A FCN1 FCN2 FCN3 FCRL3 FER FFAR2 FGA FGB FGF10
FGFR2 FGR FMO1 FMR1 FN1 FOS FOSL1 FOXP1 FOXP3 FPR2 FUCA2 FURIN FYN FZD5 G3BP1 GALP GAPDH GARIN5A GAS6 GATA1 GATA3 GATA6 GBP1 GBP2 GBP3
GBP4 GBP5 GBP6 GBP7 GCH1 GDI1 GFI1 GHSR GIGYF2 GIT1 GLI2 GNAS GNLY GNRH1 GPATCH3 GPR108 GPR15 GPR15LG GPR31 GPS2 GRAMD4 GRB2 GRK2 GRN GSDMA
GSDMB GSDMC GSDMD GSDME GSK3A GSK3B GSN GSTP1 GTF2F1 GZMB GZMK H2BC10 H2BC11 H2BC12 H2BC12L H2BC13 H2BC14 H2BC15 H2BC17 H2BC18 H2BC19P H2BC21 H2BC26 H2BC3 H2BC4
H2BC5 H2BC6 H2BC7 H2BC8 H2BC9 HADHB HAMP HAVCR1 HAVCR2 HCK HCST HDAC1 HDAC4 HDAC5 HDAC6 HERC5 HERC6 HEXIM1 HIF1A HLA-A HLA-B HLA-C HLA-DPA1 HLA-DRB1 HLA-E
HLA-F HLA-G HMGA2 HMGB1 HMGB2 HMGCS2 HMGN2 HNRNPA0 HNRNPUL1 HPGD HPN HRG HS3ST5 HSP90AA1 HSP90AB1 HSP90B1 HSPA1A HSPA1B HSPA8 HSPB1 HSPD1 HTN1 HTN3 HYAL1 HYAL2
HYAL3 ICAM1 IFI16 IFI27 IFI35 IFI44 IFI44L IFI6 IFIH1 IFIT1 IFIT1B IFIT2 IFIT3 IFIT5 IFITM1 IFITM2 IFITM3 IFNA1 IFNA10 IFNA14 IFNA16 IFNA17 IFNA2 IFNA21 IFNA4
IFNA5 IFNA6 IFNA7 IFNA8 IFNAR1 IFNAR2 IFNB1 IFNE IFNG IFNGR1 IFNGR2 IFNK IFNL1 IFNL2 IFNL3 IFNL4 IFNLR1 IFNW1 IFT54 IGF2R IGHA1 IGHA2 IGHD IGHE IGHG1
IGHG2 IGHG3 IGHG4 IGHM IGKV3-20 IKBKB IKBKE IKBKG IL10 IL10RA IL10RB IL12A IL12B IL12RB1 IL13 IL17A IL17F IL17RA IL17RC IL18 IL18BP IL18R1 IL18RAP IL1A IL1B
IL21 IL23A IL23R IL24 IL26 IL27 IL33 IL36A IL36B IL36G IL36RN IL37 IL38 IL6 IL6R IL7R ILF3 ILRUN INAVA INHBB INPP5D INPP5K INS INSR IPO5
IRAK1 IRAK2 IRAK3 IRAK4 IRF1 IRF2 IRF3 IRF4 IRF5 IRF7 IRF8 IRGM ISG15 ISG20 ITCH ITGAM ITGAV ITGB3 ITLN1 IVNS1ABP JAGN1 JAK1 JAK2 JCHAIN JPT2
JUN JUND KAT2A KAT5 KCNK13 KCNK6 KIF5B KIR2DL4 KIR2DS2 KIR3DL1 KLK3 KLK5 KLK7 KLRB1 KLRC1 KLRC2 KLRC3 KLRC4 KLRC4-KLRK1 KLRD1 KLRF2 KLRK1 KMO KNG1 KPNA2
KPNA6 KRT1 KRT16 KRT6A KYNU LACC1 LACRT LALBA LAMP1 LAMP2 LAMTOR5 LATS1 LATS2 LBP LCE3A LCE3B LCE3C LCN2 LDOC1 LEAP2 LEF1 LEP LGALS1 LGALS3 LGALS8
LGALS9 LGALS9B LGALS9C LGR4 LIAS LILRA2 LILRA4 LILRB1 LILRB2 LOXL1 LPO LRCH4 LRP1 LRP4 LRP8 LRRC14 LRRC15 LRRC19 LRSAM1 LTA LTF LY6E LY86 LY96 LYAR
LYG1 LYG2 LYN LYPD8 LYPLAL1 LYST LYZ LYZL6 MALT1 MAP2K3 MAP2K6 MAP3K14 MAP3K7 MAPK11 MAPK14 MAPK8 MAPKAPK2 MAPKAPK3 MAPKBP1 MARCHF2 MARCHF5 MARK4 MASP1 MASP2 MATR3
MAVS MBL2 MEF2C MEFV METTL3 MFHAS1 MGST2 MICA MICB MID2 MIF MIR105-1 MIR128-1 MIR130A MIR140 MIR141 MIR142 MIR146A MIR149 MIR17 MIR181B1 MIR187 MIR19A MIR19B1 MIR200B
MIR200C MIR20A MIR21 MIR210 MIR221 MIR222 MIR223 MIR224 MIR26B MIR29B1 MIR302A MIR30C1 MIR342 MIR421 MIR433 MIR4691 MIR520B MIR520E MIR545 MIR675 MIR708 MIR758 MIR766 MIR95 MIRLET7B
MIRLET7I MLKL MMP12 MMP3 MMP8 MMP9 MMRN2 MNDA MORC3 MOV10 MPEG1 MPO MR1 MSR1 MSRB1 MST1R MTDH MUC2 MUC5B MUC7 MUL1 MX1 MX2 MYD88 MYH10
MYH9 MYO1F N4BP1 NAGK NAIP NAPEPLD NCBP1 NCBP3 NCF1 NCF2 NCK1 NCR1 NCR3 NDUFAF4 NECTIN1 NECTIN2 NECTIN3 NECTIN4 NEDD4 NEK7 NFE2L2 NFKB1 NFKB2 NFKBIA NFKBIB
NFKBIL1 NFKBIZ NINJ1 NKG7 NLRC3 NLRC4 NLRC5 NLRP1 NLRP10 NLRP2B NLRP3 NLRP4 NLRP6 NLRP7 NLRP9 NLRX1 NMB NMBR NMI NMT2 NOCT NOD1 NOD2 NONO NOP53
NOS1 NOS2 NOS3 NOTCH1 NPC1 NPC2 NPLOC4 NPPB NPY NQO1 NR1D1 NR1H2 NR1H3 NR1H4 NR1I2 NR4A1 NRP1 NT5C2 NT5C3A NTS NUB1 NUCKS1 NUGGC OAS1 OAS2
OAS3 OASL ODC1 OGT OPRK1 OPTN OR6A2 OTOP1 OTUD4 OTUD5 OTULIN P2RX7 P4HB PABPN1 PAF1 PAIP1 PAK1 PAK2 PAK3 PALM3 PARP1 PARP14 PARP9 PBLD PC
PCBP2 PCK2 PCYOX1L PDCD4 PDE12 PDE4B PDPK1 PELI1 PELI2 PENK PF4 PF4V1 PGC PGLYRP1 PGLYRP2 PGLYRP3 PGLYRP4 PHB1 PHB2 PI3 PI4KA PIK3AP1 PIK3C2G PIK3C3 PIK3CB
PIK3CD PIK3CG PIK3R1 PIK3R6 PIKFYVE PIM1 PIM2 PJA2 PLA2G10 PLA2G1B PLA2G2A PLA2G5 PLA2G6 PLAA PLCG2 PLD3 PLD4 PLEKHM2 PLG PLSCR1 PLSCR2 PLSCR3 PLSCR4 PMAIP1 PML
POLR3A POLR3B POLR3C POLR3D POLR3F POLR3G POMC POU2AF1 POU2F2 POU2F3 PPARA PPARD PPARG PPBP PPIA PPIB PPID PPM1B PPM1E PPP1R11 PPP1R14B PPP1R15A PPP2CA PPP6C PPT1
PQBP1 PRB3 PRDX3 PRF1 PRKCA PRKCD PRKCE PRKD1 PRKDC PRKN PRKRA PRMT5 PRPF8 PRSS2 PRSS3 PRTN3 PSMA1 PSMA2 PSMA3 PSMA4 PSMA5 PSMA6 PSMA7 PSMB1 PSMB10
PSMB2 PSMB3 PSMB4 PSMB5 PSMB6 PSMB7 PSMB8 PSMB9 PSMC1 PSMC2 PSMC3 PSMC4 PSMC5 PSMC6 PSMD1 PSMD11 PSMD12 PSMD13 PSMD14 PSMD2 PSMD3 PSMD4 PSMD6 PSMD7 PSMD8
PSME1 PSME2 PSPC1 PTAFR PTPN1 PTPN11 PTPN2 PTPN22 PTPN6 PTPRC PTPRS PTX3 PUM1 PUM2 PVR PYCARD PYDC1 PYDC2 PYDC5 PYHIN1 RAB11FIP2 RAB14 RAB1A RAB29 RAB2B
RAB5A RAB7A RAB7B RAC1 RAET1E RAET1G RAET1L RAF1 RALB RARA RARRES2 RASGRP1 RASGRP4 RBCK1 RBM14 RBM47 RBX1 REG1A REG1B REG3A REG3G REL RELA RELB REN
REST RFPL1 RFPL2 RFPL3 RFPL4A RFPL4AL1 RFPL4B RFTN1 RHOA RIGI RIOK3 RIPK2 RIPK3 RNASE1 RNASE10 RNASE11 RNASE12 RNASE13 RNASE2 RNASE3 RNASE4 RNASE6 RNASE7 RNASE8 RNASE9
RNASEK RNASEL RNASET2 RNF115 RNF125 RNF135 RNF144A RNF170 RNF185 RNF213 RNF216 RNF220 RNF26 RNF31 RNF34 RNF39 ROCK2 ROMO1 RPL13A RPL30 RPL39 RPS15A RPS19 RPS6KA3 RPS6KB1
RPSA RRP1B RSAD2 RTN4 RTP4 S100A12 S100A14 S100A7 S100A8 S100A9 SAMHD1 SAP30BP SARM1 SASH1 SBNO2 SCARB1 SCGB1A1 SCIMP SEC11A SEC14L1 SEC61A1 SELE SELENOK SELENOS SELP
SEM1 SEMG1 SEMG2 SENP7 SERINC3 SERINC5 SERPINB4 SERPINB9 SERPINE1 SERPING1 SETD2 SFN SFPQ SFTPD SH2D1B SHARPIN SHC1 SHFL SHMT2 SHPK SIGIRR SIGLEC1 SIGLEC16 SIN3A SIRAL1
SIRPA SIVA1 SKP1 SKP2 SLAMF1 SLAMF6 SLAMF7 SLAMF8 SLC11A1 SLC15A2 SLC15A3 SLC15A4 SLC19A1 SLC20A2 SLC22A4 SLC22A5 SLC26A6 SLC30A1 SLC30A8 SLC3A2 SLC46A2 SLC7A1 SLC7A5 SLC9A9 SLFN11
SLFN13 SLPI SMAD3 SMAD6 SMARCA4 SMARCA5 SMARCB1 SMC5 SMC6 SMIM30 SMPD1 SMPDL3A SMPDL3B SMURF1 SMURF2 SNCA SNW1 SNX3 SOD2 SP1 SP100 SPAG11B SPI1 SPINK5 SPN
SPRR2A SPSB3 SQSTM1 SRC SRPK1 SRPK2 SRR SSC5D ST6GALNAC1 STAB1 STAB2 STAP1 STAT1 STAT2 STATH STING1 STMN1 STMP1 STOM SUSD4 SYK SYNCRIP SYT11 TAB1 TAB2
TAB3 TAC1 TAF11 TANK TARBP2 TARDBP TASL TAX1BP1 TBC1D20 TBK1 TBKBP1 TBX21 TBXA2R TF TFAP4 TFEB TGFB1 TICAM1 TICAM2 TIFA TIFAB TIGIT TIRAP TKFC TLR1
TLR10 TLR2 TLR3 TLR4 TLR5 TLR6 TLR7 TLR8 TLR9 TMEFF1 TMEM120A TMEM41B TMPRSS2 TMPRSS4 TNF TNFAIP3 TNFRSF11A TNFRSF14 TNFRSF1A TNFRSF1B TNFSF4 TNIP1 TNIP2 TNIP3 TOMM70
TOR2A TP53 TPCN1 TPCN2 TPT1 TRAC TRAF2 TRAF3 TRAF3IP2 TRAF3IP3 TRAF6 TRAFD1 TRAV1-1 TRAV1-2 TRAV10 TRAV13-1 TRAV13-2 TRAV17 TRAV20 TRAV21 TRAV24 TRAV25 TRAV26-1 TRAV26-2 TRAV27
TRAV30 TRAV34 TRAV35 TRAV36DV7 TRAV39 TRAV4 TRAV5 TRAV6 TRAV7 TREM1 TREM2 TREML1 TREML4 TREX1 TRIB1 TRIL TRIM10 TRIM11 TRIM13 TRIM14 TRIM15 TRIM17 TRIM21 TRIM22 TRIM25
TRIM26 TRIM27 TRIM28 TRIM3 TRIM31 TRIM32 TRIM34 TRIM35 TRIM38 TRIM39 TRIM4 TRIM40 TRIM41 TRIM43 TRIM43B TRIM44 TRIM48 TRIM49 TRIM49B TRIM49C TRIM49D1 TRIM49D2 TRIM5 TRIM50 TRIM51
TRIM51G TRIM52 TRIM54 TRIM55 TRIM56 TRIM58 TRIM59 TRIM6 TRIM60 TRIM61 TRIM62 TRIM63 TRIM64 TRIM64B TRIM64C TRIM65 TRIM68 TRIM69 TRIM7 TRIM72 TRIM73 TRIM74 TRIM75 TRIM77 TRIM8
TRIML1 TRIML2 TSG101 TSLP TSPAN6 TSPO TTC4 TTLL12 TUBB TUBB4B TXK TYK2 TYRO3 TYROBP UAP1 UBA7 UBD UBE2K UBE2L6 UBE2N UBE2W UBL7 UBQLN1 UFD1 UGT2A1
UGT2A2 ULBP1 ULBP2 ULBP3 UMOD UNC93B1 UPF1 URI1 USP10 USP15 USP17L2 USP18 USP20 USP27X USP29 USP38 USP44 USP50 USP7 VAMP7 VAMP8 VAPA VAPB VAV1 VCAM1
VIL1 VIM VIP VLDLR VNN1 VPS37B VPS4A VPS4B VSIG4 VWCE WDFY1 WFDC10A WFDC10B WFDC11 WFDC12 WFDC13 WFDC2 WFDC3 WFDC5 WFDC9 WNT5A WWP1 WWP2 XBP1 XCL1
XCL2 XIAP XPR1 XRCC5 XRCC6 YJU2B YTHDC2 YTHDF2 YTHDF3 YWHAE YWHAZ ZBED1 ZBP1 ZC3H12A ZC3HAV1 ZCCHC3 ZDHHC1 ZDHHC11 ZDHHC11B ZDHHC12 ZDHHC18 ZDHHC20 ZDHHC3 ZDHHC4 ZDHHC5
ZDHHC8 ZDHHC9 ZFP36 ZFYVE1 ZG16B ZMPSTE24 ZMYND11 ZNF502 ZNF639 ZNF697 ZNFX1 ZNRD2 ZNRF1 ZNRF4

Exact source: GO:0044419
